potassium channel regulator activity
Pseudomonas aeruginosa PAO1, Gene Ontology annotations

Binds to and modulates the activity of a potassium channel.

Identifier: GO:0015459
Synonyms: potassium channel gating activity
Parent terms: is a ion channel regulator activity
Aspect: molecular function
Evidence codes: IEA electronic annotation

Genes annotated directly (2):
- PA3839 (sodium:sulfate symporter): enables, IEA
- trkA (potassium transporter inner membrane associated protein): enables, IEA
